Organism: Mus musculus
Source: Alliance of Genome Resources disease annotations
Evidence codes: IEA electronic annotation

Associated genes (1):
- Dna2 (DNA replication helicase/nuclease 2): implicated via orthology, IEA based on DNA2 (Hsa)

Disease: autosomal dominant progressive external ophthalmoplegia with mitochondrial DNA deletions 6
A chronic progressive external ophthalmoplegia characterized by muscle weakness, mainly affecting the lower limbs, external ophthalmoplegia, exercise intolerance and mtDNA deletions that has material basis in heterozygous mutation in the DNA2 gene on chromosome 10q21.3.
Identifier: DOID:0111519
Synonyms: DNA2-related mitochondrial DNA deletion syndrome; mitochondrial DNA deletion syndrome with limb-girdle weakness; mitochondrial DNA deletion syndrome with progressive myopathy; mtDNA deletion syndrome with limb-girdle weakness; mtDNA deletion syndrome with progressive myopathy; PEOA6
Parent terms: is a autosomal dominant disease; is a chronic progressive external ophthalmoplegia
